NPLOC4
Homo sapiens, Harmonizome dataset Pathway Commons Protein-Protein Interactions

nuclear protein localization 4 homolog (S. cerevisiae).  (NCBI Entrez Gene Database, 55666)

Link: http://www.ncbi.nlm.nih.gov/gene/55666
Set type: interacting protein
Association: protein-protein associations from low-throughput or high-throughput protein-protein interaction data
Measurement: association by data aggregation

Genes (505):
A1CF, ABCC12, ACADS, ACLY, ADD1, ADD3, ADGRF5, ADRB2, ADSL, AFG3L2, AGPAT5, AHCTF1, AIMP1, AIMP2, AKAP8, ALB, ALPI, ALYREF, AMFR, API5, ARMC9, ASF1A, ASPH, ASPSCR1, ATAD3A,
ATIC, ATP1A1, ATP2A2, ATXN3, AUH, BAG6, BCLAF1, BTRC, BUD23, BYSL, C19orf53, CACYBP, CAPRIN1, CBS, CCDC9, CDC25A, CDC5L, CEBPZ, CHCHD1, CLASP1, COBLL1, CPSF1, CPSF2, CPSF6, CPSF7,
CPT1A, CSDE1, CTNNA1, CTNNB1, CTNND1, CUL1, CUL2, CUL3, CYLD, DARS1, DAZAP1, DBR1, DDB1, DDX1, DDX17, DDX18, DDX21, DDX3X, DDX3Y, DDX41, DDX42, DDX5, DDX54, DDX6, DECR1,
DHCR7, DHX15, DHX33, DHX9, DIABLO, DIS3, DKC1, DNAAF5, DNAJC9, DOCK8, DPP9, DPY30, DR1, DRG1, DTYMK, DUS3L, E2F3, EEF1A1, EFTUD2, EHHADH, EIF2S1, EIF2S2, EIF2S3, EIF3A, EIF3F,
EIF4A3, EIF4B, EIF4G1, EIF4H, ELAVL1, EMG1, EML4, ENOX2, EPB41L2, EPRS1, ERI1, EWSR1, EXOSC4, EXOSC6, EZH2, FAF1, FAF2, FASTKD2, FBL, FEN1, FKBP10, FLOT1, FN1, FNTB, FUBP1,
FUS, FXR1, G3BP1, G3BP2, GAR1, GEMIN5, GET3, GET4, GPAM, GPD2, GTF2B, GTF2E2, GTF2I, GTPBP2, GUF1, GZMK, H1-0, H1-4, H3-3A, H4C6, HADHA, HDLBP, HECW2, HELLS, HEXIM1,
HEXIM2, HIF1A, HKDC1, HLTF, HMGB1, HMGB2, HMGB3, HNRNPA0, HNRNPA1, HNRNPA2B1, HNRNPA3, HNRNPAB, HNRNPD, HNRNPDL, HNRNPF, HNRNPH1, HNRNPH3, HNRNPK, HNRNPL, HNRNPLL, HNRNPR, HNRNPU, HSPA1B, HSPA5, HSPA6,
HSPA8, HSPA9, HUWE1, IGF2BP1, IGF2BP2, IGF2BP3, IK, ILF2, ILF3, IMMT, IMPA1, INTS3, INTS5, INTS6, ITCH, ITGB1, KARS1, KAT2A, KCTD10, KCTD3, KDM1A, KHDRBS1, KHSRP, KPNB1, KRT1,
KRT14, KRT9, L3MBTL3, LAD1, LBR, LDHA, LIG3, LMNA, LPP, LRPPRC, LRRC59, LSM1, LSM14A, LSM14B, LSM2, LSM3, LSM6, LSM7, LUC7L, LUC7L2, LYZ, MAP4, MARCKS, MARCKSL1, MARS1,
MATR3, MCM3, MCM5, METTL1, MICU1, MOGS, MPHOSPH10, MRPL19, MRPS9, MSH2, MSH6, MTPN, MTREX, MYBBP1A, MYO1B, MYO1C, MYO6, NAA38, NAT10, NCAPG, NDUFS1, NEDD8, NELFB, NFATC2IP, NFKBIA,
NGLY1, NMT1, NOA1, NOB1, NOC2L, NOLC1, NONO, NOP9, NOTCH3, NRF1, NSFL1C, NSUN2, NUCLEOLIN, NUDT21, NUMA1, NUP205, NUP93, NUP98, NXF1, OGDH, PABPN1, PARP1, PBXIP1, PCBP1, PCBP2,
PCLO, PDE12, PDF, PDLIM5, PECR, PEG10, PEG3, PES1, PGAP1, PKM, PLAA, PLIN3, PLK1, PMM1, POLD1, POLG, POLR1C, POLR2E, POLR2H, POLR3A, POLRMT, POP5, PPP1CA, PRKDC, PRPF19,
PRPF31, PRRC2A, PSPC1, PTBP1, PUF60, PUS7, QARS, RAB13, RAD23B, RARS1, RB1, RBM12, RBM14, RBM15, RBM19, RBM27, RBM39, RBM42, RBMX, RBSN, RECQL, RFC1, RFC4, RHOT1, RHOT2,
RNMT, RPL17, RPL22, RPL23, RPL23A, RPL24, RPL26, RPL26L1, RPL3, RPL31, RPL35, RPL36A, RPL38, RPL5, RPL8, RPP30, RPRD1A, RPRD1B, RPS10, RPS11, RPS12, RPS13, RPS14, RPS15A, RPS17,
RPS18, RPS2, RPS23, RPS24, RPS25, RPS26, RPS27, RPS27L, RPS28, RPS29, RPS3, RPS3A, RPS4X, RPS4Y2, RPS6, RPS7, RPS8, RRP12, RSL1D1, RTCB, RTRAF, SAE1, SART1, SCD, SDAD1,
SEC61A1, SELENOS, SERBP1, SF3A3, SF3B1, SF3B3, SFMBT1, SFPQ, SGPL1, SGTA, SHOC2, SLC16A3, SLC25A10, SLC25A3, SLC25A4, SLC25A5, SLC25A6, SLC27A4, SLC2A1, SLIRP, SMARCA1, SMARCC1, SMC1A, SMC3, SMPD4,
SMU1, SND1, SNRNP200, SNRPA1, SNRPB2, SNRPD1, SNRPD2, SNRPD3, SP1, SPATS2L, SPRTN, SREK1, SRP14, SRP9, SRRT, SRSF11, SRSF2, SRSF3, SRSF5, SRSF6, SRSF7, SSB, STRAP, STT3A, SUB1,
SUMO1, SUMO2, SUN2, SUPT5H, SURF2, SVIP, SYNCRIP, SYVN1, TAF15, TBL2, TCAF1, TCERG1, TCF7L2, TECR, TFAM, TFPI, TFRC, THRAP3, TIA1, TMEM214, TMEM33, TNXB, TRA2B, TRIM23, TRIM25,
TRIM28, TRMT112, TRMT6, TRMT61A, TRRAP, TSLIG2, TSLIG3A, TSLIG3B, TUBB, U2AF1, U2AF2, UBA2, UBA52, UBAP2L, UBB, UBC, UBD, UBE3A, UBL4A, UBQLN2, UBR1, UBXN1, UBXN10, UBXN11, UBXN2A,
UBXN2B, UBXN6, UBXN7, UBXN8, UFD1, UFM1, USP10, USP13, USP39, USP7, VCP, VCPIP1, VHL, WDR20, WDR4, WRN, XRCC5, XRCC6, XRN2, YOD1, YTHDF2, ZBED4, ZC3H11A, ZC3H15, ZC3H4,
ZFAND2B, ZNF148, ZNF300, ZNF787, ZRANB2
